Organism: Homo sapiens
Source: DISEASES (Jensen lab), knowledge channel; confidence from 1 to 5

Genes annotated directly (1):
- NOTCH2 (notch receptor 2): confidence 5, MedlinePlus

Term: Hajdu-Cheney syndrome
A bone disease characterized by short stature, coarse and dysmorphic facies, bowing of the long bones, and vertebral anomalies that has material basis in heterozygous mutation in the NOTCH2 gene on chromosome 1p12.
Identifier: DOID:2736
Synonyms: acroosteolysis with osteoporosis and changes in skull and mandible; arthrodentoosteodysplasia; arthrodentoosteodysplasias; Cheney syndrome; HJCYS; multicentric osteolyses
Parent terms: is a autosomal dominant disease; is a syndrome; is a Acro-Osteolysis; is a Musculoskeletal Abnormalities
